# Dyspnea

Organism: Homo sapiens
Source: DisGeNET, all sources
Class: Sign or Symptom

Score 0.3 or more (1):
NPPB

Score 0.1 to 0.3 (137):
CYSLTR1 HLA-DRB1 LTBP3 SERPINA1 ACVRL1 JAG1 ALAS2 ANG ANXA11 APOB ATRX BMPR2 C1QA C1R CFAP410 CASR CAV1 CCNF CFTR CHRND CCR6 CSF2RB NKX2-5 CCN2 DAO
DBH DCTN1 DNASE1L3 DSC2 ENG EPHA4 ERBB4 FBP1 FLNC FUS GAA GBA1 GLA GLE1 GNAQ GNAS HBB HLA-B HNRNPA1 IRAK1 IRF5 KCNJ6 LAMA3 LAMB3 LAMC2
LDLR MARS1 MECP2 MIPEP MT-TK MYBPC3 MYH7 MYL2 NEFH NEK1 NPPA PFN1 PON1 PON2 PON3 PRKCSH PRPH PTPN11 ATXN2 SCN1B SCN4A SCN5A SCNN1A SCNN1B SCNN1G
SFTPB SLC25A1 SMPD1 SOD1 SPP1 STAT4 TNNC1 TSC1 TSC2 TTN VCL VCP WAS WIPF1 TAF15 STX16 DNAH11 SQSTM1 VAPB CRLF1 TBX4 TMEM94 MATR3 FIG4 OPTN
IKZF1 PPARGC1A MRPL3 UNC13A TARDBP ISCU ORC6 PNKD CHMP2B LDLRAP1 TBK1 STRN4 UBQLN2 PIGT TREM2 TET2 TRPM4 GLT8D1 DNAH7 BTNL2 JPH2 NOD2 ABCG5 ABCG8 FKRP
CSPP1 MGME1 PRRT2 ARX C9orf72 PCSK9 COPD UNC80 CHCHD10 EIF2AK4 RNU4ATAC TTN-AS1

Score below 0.1, mostly text-mined (84):
- CAT (catalase)
- CRP (C-reactive protein)
- ALB (albumin)
- GPT (glutamic--pyruvic transaminase)
- EGFR (epidermal growth factor receptor)
- F2 (coagulation factor II, thrombin)
- GSTM1 (glutathione S-transferase mu 1)
- CXCL8 (C-X-C motif chemokine ligand 8)
- INSRR (insulin receptor related receptor)
- PAH (phenylalanine hydroxylase)
- ADO (2-aminoethanethiol dioxygenase)
- ACR (acrosin)
- ADRB2 (adrenoceptor beta 2)
- ALDH3A2 (aldehyde dehydrogenase 3 family member A2)
- APOE (apolipoprotein E)
- ARRB2 (arrestin beta 2)
- STS (steroid sulfatase)
- ALDH7A1 (aldehyde dehydrogenase 7 family member A1)
- AVP (arginine vasopressin)
- BMP2 (bone morphogenetic protein 2)
- CAD (carbamoyl-phosphate synthetase 2, aspartate transcarbamylase, and dihydroorotase)
- CAPN3 (calpain 3)
- CD59 (CD59 molecule (CD59 blood group))
- COL13A1 (collagen type XIII alpha 1 chain)
- CSF2RA (colony stimulating factor 2 receptor subunit alpha)
- CTSL (cathepsin L)
- EDN1 (endothelin 1)
- EGR2 (early growth response 2)
- SLC29A1 (solute carrier family 29 member 1 (Augustine blood group))
- ERBB2 (erb-b2 receptor tyrosine kinase 2)
- F5 (coagulation factor V)
- F8 (coagulation factor VIII)
- GSTP1 (glutathione S-transferase pi 1)
- HLA-DQA1 (major histocompatibility complex, class II, DQ alpha 1)
- HRAS (HRas proto-oncogene, GTPase)
- IL1B (interleukin 1 beta)
- IL2 (interleukin 2)
- IL4R (interleukin 4 receptor)
- IL6 (interleukin 6)
- IL15 (interleukin 15)
- LEP (leptin)
- LGALS3 (galectin 3)
- LGALS4 (galectin 4)
- LTBP2 (latent transforming growth factor beta binding protein 2)
- MBL2 (mannose binding lectin 2)
- MCL1 (MCL1 apoptosis regulator, BCL2 family member)
- MPZ (myelin protein zero)
- MTHFR (methylenetetrahydrofolate reductase)
- MUC1 (mucin 1, cell surface associated)
- NT5E (5'-nucleotidase ecto)
- PLXNA2 (plexin A2)
- PMP22 (peripheral myelin protein 22)
- POMC (proopiomelanocortin)
- RPE (ribulose-5-phosphate-3-epimerase)
- SGCA (sarcoglycan alpha)
- SLC6A4 (solute carrier family 6 member 4)
- TGFB1 (transforming growth factor beta 1)
- TNF (tumor necrosis factor)
- TTR (transthyretin)
- ZIC3 (Zic family zinc finger 3)
- FGF23 (fibroblast growth factor 23)
- NR0B2 (nuclear receptor subfamily 0 group B member 2)
- PER2 (period circadian regulator 2)
- WASF1 (WASP family member 1)
- HTR3B (5-hydroxytryptamine receptor 3B)
- SCO2 (synthesis of cytochrome C oxidase 2)
- GPHN (gephyrin)
- WFDC2 (WAP four-disulfide core domain 2)
- CORO1A (coronin 1A)
- BACE1 (beta-secretase 1)
- PANX1 (pannexin 1)
- FEV (FEV transcription factor, ETS family member)
- PACC1 (proton activated chloride channel 1)
- NLN (neurolysin)
- IFIH1 (interferon induced with helicase C domain 1)
- HPS4 (HPS4 biogenesis of lysosomal organelles complex 3 subunit 2)
- BATF2 (basic leucine zipper ATF-like transcription factor 2)
- RBM45 (RNA binding motif protein 45)
- DDX53 (DEAD-box helicase 53)
- NALCN (sodium leak channel, non-selective)
- LAMA1 (laminin subunit alpha 1)
- PLF (Pulmonary function)
- TLX1NB (TLX1 neighbor)
- PDA1 (Patent ductus arteriosus, susceptibility to)

UMLS: C0013404
